cerebrovascular disease
Homo sapiens, Harmonizome dataset DISEASES Experimental Gene-Disease Association Evidence Scores

An artery disease that is characterized by dysfunction of the blood vessels supplying the brain. (Human Disease Ontology, DOID_6713)

Set type: disease
Association: gene-disease associations by integrating evidence from experimental studies
Measurement: genetic association by data aggregation from genome-wide association and other genetic association studies

Genes (32):
- TWIST1 (twist family bHLH transcription factor 1)
- HDAC9 (histone deacetylase 9)
- SYK (spleen associated tyrosine kinase)
- NINJ2 (ninjurin 2)
- RNF213 (ring finger protein 213)
- ZFHX3 (zinc finger homeobox 3)
- ASB3 (ankyrin repeat and SOCS box containing 3)
- SUPT3H (SPT3 homolog, SAGA and STAGA complex component)
- PRKCH (protein kinase C eta)
- SPSB4 (splA/ryanodine receptor domain and SOCS box containing 4)
- IMPA2 (inositol monophosphatase 2)
- ALDH2 (aldehyde dehydrogenase 2 family member)
- FRY (FRY microtubule binding protein)
- DLG2 (discs large MAGUK scaffold protein 2)
- PCGF5 (polycomb group ring finger 5)
- MEOX2 (mesenchyme homeobox 2)
- ADCY8 (adenylate cyclase 8)
- RPL14P1 (ribosomal protein L14 pseudogene 1)
- CRYBG1 (crystallin beta-gamma domain containing 1)
- PUM3 (pumilio RNA binding family member 3)
- RP1 (RP1 axonemal microtubule associated)
- RBBP8 (RB binding protein 8, endonuclease)
- SOX17 (SRY-box transcription factor 17)
- CNNM2 (cyclin and CBS domain divalent metal cation transport mediator 2)
- STARD13 (StAR related lipid transfer domain containing 13)
- EDNRA (endothelin receptor type A)
- BOLL (boule RNA binding protein)
- SF3B1 (splicing factor 3b subunit 1)
- ANKRD44 (ankyrin repeat domain 44)
- PLCL1 (phospholipase C like 1 (inactive))
- BET1L (Bet1 golgi vesicular membrane trafficking protein like)
- GPR137B (G protein-coupled receptor 137B)
